microRNA set: PDLIM4
Species: Homo sapiens
Database: miEAA, miRTarBase mature

microRNAs (1):
- hsa-miR-335-5p
